# MP_ABNORMAL_RENAL_FAT_PAD_MORPHOLOGY

Organism: Mus musculus
Source: MSigDB 2026.2.Mm, Mammalian Phenotype Ontology

any structural anomaly of the encapsulated adipose tissue associated with the kidney

Members (21):
Adipor2, Apol6, Bscl2, Ccny, Clec2h, Cyp19a1, Esr1, G0s2, Htr2c, Lmna, Nucks1, Plaat3, Pomc, Prdx3, Selenov, Sh3pxd2b, Sik3, Socs2, Sprtn, Tnks, Trp53inp1

Exact source: MP:0008902
